Organism: Mus musculus
Source: Enrichr library MGI Mammalian Phenotype 2017
Set type: genes associated with a phenotype

Genes (14):
- Tns3 (tensin 3)
- Tbx15 (T-box 15)
- Irs1 (insulin receptor substrate 1)
- Gdf5 (growth differentiation factor 5)
- Fgf23 (fibroblast growth factor 23)
- Creb3l2 (cAMP responsive element binding protein 3-like 2)
- Pthlh (parathyroid hormone-like peptide)
- Msx2 (msh homeobox 2)
- Gli2 (GLI-Kruppel family member GLI2)
- Sik3 (SIK family kinase 3)
- Prg4 (proteoglycan 4 (megakaryocyte stimulating factor, articular superficial zone protein))
- Nlrp3 (NLR family, pyrin domain containing 3)
- Xylt1 (xylosyltransferase 1)
- Fgfr3 (fibroblast growth factor receptor 3)

Set: MP:0000167 decreased chondrocyte number
